Module: M13.4 Protein synthesis
Species: Homo sapiens
Database: BloodGen3 blood transcription modules
Module aggregate: A2
Method: co-expression across 16 blood transcriptome conditions

Genes (119):
SPOUT1, LTA, ATP8B2, GPN1, MRM3, GALT, MRPL11, MIEF1, ERCC1, PSMD8, HAUS7, AP4B1, MEF2D, MCEE, ASNS, AK3, SRPRB, HAX1, PMPCA, UNK, IL18BP, NDUFV1, NSMCE1, FN3KRP, MRPL41,
KLHL22, SMAD3, COPS7B, SF3B3, DGKA, TOMM22, UBE2G2, MUTYH, RANGAP1, MT1X, SLC25A42, MRPS7, DNLZ, RUSF1, DMAP1, PTGES2, PPIH, MTFP1, PEX11B, SLC18B1, POLR2H, RPUSD3, LOC727820, RP9, NOP2,
ZNF266, HS.213541, EXOSC8, HCST, CPSF1, TMEM138, CEP95, SLC41A3, NICN1, KDM1A, TYSND1, MRPS21, APOL3, LCMT1, EIF2B5, SAMM50, ITFG2, IMP4, PCNT, LETMD1, CARD11, LARS1, PNPO, DDHD2, STRA13,
SCAMP3, TOMM40, LAT, KAT2A, RNF216, WDR18, DEXI, RPL7L1, MRPS18B, CSNK1E, R3HCC1, NAT10, SMIM19, PAFAH1B3, JADE2, ECHS1, PUS1, SCRIB, P4HTM, NUDT1, GPD1L, NELFCD, ACTR1B, ILF3, C19orf12,
ZNF296, MAN1B1, TSPAN31, RNF220, DCXR, NOL6, BEX4, TIMCC, RASSF7, HMCES, LSM4, TMEM150A, BOP1, THEM6, RAB11FIP3, TMEM156, LOC730256, HDHD5, UQCC1
